GO0032967 positive regulation of collagen biosynthetic process
Mus musculus, miEAA, miRWalk GO mature

microRNAs (17):
- mmu-let-7b-5p
- mmu-miR-106b-5p
- mmu-miR-122-5p
- mmu-miR-124-3p
- mmu-mir-132
- mmu-miR-132-3p
- mmu-miR-149-5p
- mmu-miR-17-5p
- mmu-miR-20a-5p
- mmu-miR-223-3p
- mmu-miR-26a-5p
- mmu-miR-297a-5p
- mmu-miR-29b-3p
- mmu-miR-362-5p
- mmu-miR-425-5p
- mmu-miR-7b-5p
- mmu-miR-9-5p
